PMC6600399 F2
Homo sapiens, Enrichr library PFOCR Pathways 2023

Study: PMC6600399
Set type: genes read from a pathway figure of a published paper
Resource: https://pfocr.wikipathways.org/

Genes (16):
- DEPTOR (DEP domain containing MTOR interacting protein)
- EEF2K (eukaryotic elongation factor 2 kinase)
- ELF3 (E74 like ETS transcription factor 3)
- LARP1 (La ribonucleoprotein 1, translational regulator)
- LARP6 (La ribonucleoprotein 6, translational regulator)
- MAF1 (MAF1 negative regulator of RNA polymerase III)
- MAX (MYC associated transcriptional regulator X)
- MDM2 (MDM2 proto-oncogene)
- MTOR (mechanistic target of rapamycin kinase)
- MYC (MYC proto-oncogene, bHLH transcription factor)
- PDCD4 (programmed cell death 4)
- POLDIP3 (DNA polymerase delta interacting protein 3)
- PTEN (phosphatase and tensin homolog)
- RHEB (Ras homolog, mTORC1 binding)
- RPS6 (ribosomal protein S6)
- TSC2 (TSC complex subunit 2)
